Term: nasal mucosa
Species: Homo sapiens
Database: TISSUES (Jensen lab), knowledge channel; confidence from 1 to 5
Description: The mucosa, or mucous membrane, is a type of tissue that lines the nasal cavity. Mucous membranes are usually moist tissues that are bathed by secretions such as in the nose.
Identifier: BTO:0000912
Parent terms: is a respiratory epithelium; is a respiratory mucosa; part of nose
Child terms with annotated genes: olfactory epithelium (5)
Aspect: BrendaTissueOBO

Genes annotated directly: confidence 4, UniProtKB-RC (8):
BPIFB1, DNAH11, DNAH9, LCN1, S100A12, SCNN1A, SCNN1D, UGT2A1
